Gene list: Methionine
Organism: Homo sapiens
Source: Harmonizome dataset MW Enzyme Metabolite Associations
Set type: metabolite
Association: protein-metabolite associations from low-throughput or high-throughput metabolomics studies
Measurement: association by data aggregation
A sulfur-containing amino acid that is butyric acid bearing an amino substituent at position 2 and a methylthio substituent at position 4. (Chemical Entities of Biological Interest Ontology, CHEBI_16811)
Link: https://www.kegg.jp/entry/C00073

Genes (11):
- BHMT (betaine--homocysteine S-methyltransferase)
- IL4I1 (interleukin 4 induced 1)
- KYAT1 (kynurenine aminotransferase 1)
- KYAT3 (kynurenine aminotransferase 3)
- MARS1 (methionyl-tRNA synthetase 1)
- MARS2 (methionyl-tRNA synthetase 2, mitochondrial)
- MAT1A (methionine adenosyltransferase 1A)
- MAT2A (methionine adenosyltransferase 2A)
- MAT2B (methionine adenosyltransferase 2 non-catalytic beta subunit)
- MTR (5-methyltetrahydrofolate-homocysteine methyltransferase)
- TAT (tyrosine aminotransferase)
